Organism: Mus musculus
Source: Alliance of Genome Resources disease annotations
Evidence codes: IEA electronic annotation

Associated genes (1):
- Atp1a3 (ATPase, Na+/K+ transporting, alpha 3 polypeptide): implicated via orthology, IEA based on ATP1A3 (Hsa)

Disease: developmental and epileptic encephalopathy 99
A developmental and epileptic encephalopathy characterized by onset of seizures in early childhood that has material basis in heterozygous mutation in the ATP1A3 gene on chromosome 19q13.
Identifier: DOID:0070385
Synonyms: DEE99; early infantile epileptic encephalopathy 99
Parent terms: is a autosomal dominant disease; is a developmental and epileptic encephalopathy
